# GABPB1 human tf ARCHS4 coexpression

Organism: Homo sapiens
Source: Enrichr library ARCHS4 TFs Coexp
Set type: genes whose expression correlates most with the named gene across public RNA-seq samples
Resource: http://amp.pharm.mssm.edu/archs4

Genes (299):
ABRAXAS1, AC005740.3, AC007256.5, AC093698.1, AC156455.2, AFG1L, ALMS1P1, ANGPT1, AP000857.2, AP4S1, APPBP2, ARHGAP11B, ARHGAP19-SLIT1, ARPIN, ASB3, ASPM, ATAD5, ATP11C, ATP6V0A2, ATXN7, ATXN7L3B, BCAS3, BCCIP, BRD8, BRIP1,
BRWD1, C2orf92, C4orf36, C5AR2, CASP2, CATIP, CATSPER2, CCDC175, CCDC18, CCDC27, CCNT2, CD34, CD69, CDCA7, CDK6, CEBPZ, CENPC, CENPF, CENPH, CEP70, CEP83, CERKL, CGGBP1, CH17-270A2.2, CHD1,
CHD2, CIMIP2A, CLCC1, CLUHP3, CNBP, CNOT2, CNTRL, COX19, CRBN, CREB3L4, CRLF3, CRYGD, CTC-559E9.6, CTD-2510F5.6, CTD-3018O17.5, CYP51A1P2, CYSLTR1, CYTL1, DCP2, DDX5, DEK, DEPDC1B, DMTF1, DNAJC18, DNMT3A,
DNTTIP2, DTWD1, EEF1E1, EFCAB5, EIF4E, EIF4EP2, ENY2, EPC1, ETV6, EXOSC6, EXOSC8, FABP5P3, FAM30B, FAM30C, FBXO48, FLT3, FOXN4, FRMD5, G2E3, GNAI3, GPBP1, GTF2IRD2, GTF2IRD2B, GTPBP10, GTSE1,
GUSBP2, H3-3B, HAUS3, HEATR6, HELB, HENMT1, HINT3, HMGB1, HMGB2, HMGN1P2, HMGN2, HNRNPA1, HNRNPA1P27, HNRNPDL, HNRNPR, ILF2, ILF2P1, IPO5P1, IQCB1, IQCC, IQGAP2, IRX5, KCNE4, KIAA1586, KIF20B,
KLHL6, KMT2E, LBR, LINC02210, LLPH, LMX1A, LUC7L, MBTD1, MCM9, MDM4, MED28, METTL14, MIS18BP1, MMS22L, MPLKIP, MRPL42, MSH5, N4BP2L2, NAA25, NDC80, NDUFB6, NDUFV2P1, NGLY1, NLRC3, NOC3L,
NOP58, NOTO, NUP42, OR51B6, P2RX1, P2RX5-TAX1BP3, PAIP2, PAK1IP1, PAN3, PARD6B, PAXBP1, PDCD5P2, PHIP, PHYKPL, PMS2P2, PNISR, PNRC2, POC1B, POLE2, POLG2, POLR2J2, POU5F1P6, POU5F2, PRMT1P1, PRMT3,
PRORP, PRR11, PSMD6, PTAR1, QRSL1, RAD51C, RBM39, RBMX, RHEX, RHOT1P1, RICTOR, RIF1, RP11-104D3.2, RP11-1074O12.1, RP11-15G8.1, RP11-170N16.1, RP11-263K4.1, RP11-307A17.2, RP11-309P22.1, RP11-343H5.4, RP11-345J4.5, RP11-386I23.1, RP11-420K14.2, RP11-420K14.3, RP11-437B10.1,
RP11-509M23.1, RP11-587D21.1, RP3-449O17.1, RP4-633I8.3, RPL15P21, RPL34P18, RPL5, RPS3AP5, RPS6KB1, RPS7P3, RRN3P1, RSBN1, RSL1D1, SCAI, SERF1A, SETD2, SLC35E3, SLC39A3, SMURF2P1, SNRPA1, SOCS2, SP4, SRP19, SRP9, SRSF10,
SRSF3, SRSF5, SSBP2, STAG3L2, STAG3L3, STK3, SUPT20H, SUV39H2, SYNRG, TAF4, TAF7, TARDBP, TCAIM, TCERG1, TDP1, TMEM116, TMEM192, TMPO, TMX1, TOP2A, TRA2B, TRAPPC5, TRBV6-2, TRBV6-3, TRIM59,
TRPC2, TRPM7, TSPAN31, TTK, TXNL1, TYW5, USHBP1, USP16, USP6NL, USP8, VN1R82P, VPS13B, VRK1, VWA5B1, WDR89, XPNPEP3, ZC3H11B, ZC3H8, ZFP36L2, ZGRF1, ZNF101, ZNF140, ZNF141, ZNF195, ZNF207,
ZNF223, ZNF273, ZNF292, ZNF326, ZNF430, ZNF431, ZNF432, ZNF468, ZNF493, ZNF529, ZNF544, ZNF549, ZNF587B, ZNF595, ZNF681, ZNF713, ZNF714, ZNF724, ZNF726, ZNF747, ZNF766, ZNF814, ZNF891, ZNF92
